# PMC4236147-pone.0113141.s005.xls-DEG UP-gene

Organism: Homo sapiens
Source: Enrichr library Rummagene signatures
Set type: gene sets mined from supplementary tables of open-access papers
Resource: https://rummagene.com/

Labelled up (695):
A2M, ABCA1, ABCA8, ABCB8, ABCC3, ABCG1, ACADL, ACKR3, ACOT11, ACOX3, ACP6, ACYP2, ADAM19, ADAM22, ADAMTS15, ADAMTS5, ADAMTS6, ADAP2, ADARB1, ADGRA2, ADGRB2, ADGRD1, ADGRE2, ADGRE5, ADGRG1,
ADGRG6, ADGRL1, ADGRL3, ADPRH, AFDN, AGK, AGPAT3, AIF1L, AKAP12, ALPK1, ALS2CL, AMIGO1, AMTN, AMZ1, ANGPTL6, ANKRD34A, ANKRD50, ANPEP, ANXA3, AP3S1, APCDD1, APLP1, ARG2, ARHGAP22, ARHGAP31,
ARHGEF10, ASTN1, ASZ1, ATG7, ATOSB, ATP10D, ATP11A, ATP6V0E2, ATP8B2, AUTS2, B3GNT5, B4GALT6, BACE2, BARX1, BCHE, BCL2L12, BCORL1, BDH1, BEND6, BGN, BHLHE41, BLTP1, BMF, BMP6, BMPR1B,
BORCS5, BPHL, C1QTNF1, C4BPA, CA9, CABLES1, CABP4, CACNA1H, CACNA2D1, CACNA2D3, CACNB1, CACNB3, CADM1, CADM4, CADPS2, CAMK2N1, CAMK4, CAMSAP3, CAPN6, CARD10, CASZ1, CBS, CCBE1, CCDC107, CCDC40,
CCL5, CCM2, CCND2, CCSER1, CD109, CD36, CD83, CDHR3, CDK14, CDK18, CDKN1A, CDKN2C, CEP170, CES1, CES1P1, CGA, CHCHD3, CHRFAM7A, CHRM3, CHRNA7, CHRNA9, CHST3, CHSY3, CLDN7, CLGN,
CMTM1, CNTNAP1, COL1A2, COL2A1, COL4A5, COL4A6, COL5A2, COL6A1, COL9A1, COMMD3, CPE, CPNE5, CPT2, CPXCR1, CRABP2, CRACD, CREB5, CREG2, CSRNP3, CTSZ, CXCL1, CXCL2, CXCL3, CXXC4, CYFIP2,
CYP2U1, CYSLTR1, DACT1, DAP, DBF4, DCLK2, DCN, DENND2B, DGKA, DHTKD1, DHX35, DLD, DLX2, DMBT1, DMBX1, DMWD, DNAJB6, DNMT3A, DOCK10, DOCK5, DRC11, DYNC2I1, EDEM3, EEF1A2, EFNB2,
ELFN2, ENG, EPAS1, EPDR1, EPGN, EPHA1, EPHA3, EPHA5, EPHA6, EPHX1, EPM2A, EPPK1, ERF, EXPH5, F12, F2R, F2RL1, F2RL3, FAM111A, FAM114A1, FAM120B, FAM13A, FAM13C, FAM184A, FAM222A,
FAM50B, FASTK, FAXC, FBLIM1, FBLN5, FBN2, FBXL13, FBXO17, FBXO30, FHIP1A, FHOD3, FIBCD1, FKBP9, FMNL3, FN1, FNDC9, FOXL1, FRAS1, FREM2, FSTL4, FURIN, FXYD5, GALNT12, GALNT3, GBP1,
GBP2, GBP3, GCNT1, GDPD5, GFUS, GHR, GIPC3, GLB1L2, GLIPR1, GLMP, GLRB, GLT8D2, GMPR, GNAS, GNAT3, GPR137C, GPR153, GPR37, GPRC5B, GPRC5C, GPRIN3, GPX1, GRB10, GRIK2, GRM8,
GSTM3, H1-0, H2AP, HAS2, HECTD2, HEMK1, HERC6, HIPK2, HIVEP2, HNMT, HOOK1, HOOK2, HOXA13, HOXA9, HOXC4, HOXD8, HSPB1, HTRA1, HTT, HYI, IFI44, IFIT1, IFIT1B, IFIT2, IFIT3,
IGFBP5, IGFBP7, IGSF6, IKZF2, IKZF3, IL15, IL18R1, IL1R1, IL27RA, IL4R, IL6R, IL7R, INSYN2B, IQSEC1, IRS2, IRX4, ISG15, ISG20, ITGA1, ITGA3, ITGA4, ITGA5, ITIH4, ITK, ITPK1,
IVNS1ABP, JADE1, JAK3, JUNB, KANK4, KATNAL2, KCNE4, KCNH2, KCNH5, KCNU1, KCTD12, KEAP1, KHDRBS3, KHK, KIAA0040, KIF21B, KIF9, KIFC2, KIRREL1, KLC1, KLC3, KLF15, KLHL29, KLHL30, KRT16,
KRT81, LAMA1, LAMA3, LAMB2, LDLRAD4, LFNG, LGR5, LHX8, LHX9, LINGO2, LOX, LPCAT4, LRBA, LRMDA, LRP4, LRRC17, LRRC3, LSMEM1, LTBP1, LTBP4, LUM, LY6K, LYST, MAGED1, MAGI1,
MALL, MAMLD1, MAN1A1, MANBA, MAP3K10, MAPK15, MASTL, MATCAP2, MBD5, MC1R, MCTP2, MDFIC, MED15, MEGF8, MEIS1, MEPCE, MEST, MFAP3L, MGLL, MIB2, MICAL2, MKLN1, MKNK2, MKX, MMP17,
MMP2, MMP25, MOCOS, MOV10, MPZL2, MRAS, MRPS12, MSRB2, MST1R, MTG2, MTUS2, MUC1, MUC13, MYO9B, MYOCD, MYRF, NAAA, NALF1, NAV1, NAV2, NCAM2, NDRG2, NDST4, NEGR1, NEIL1,
NEK6, NES, NEU3, NFYA, NIBAN1, NIT1, NKX3-2, NMU, NOD1, NPB, NPL, NPTX1, NPTXR, NPY1R, NRG4, NRIP3, NRP1, NT5E, OAS1, OAS3, OASL, OCIAD2, ODAD2, ODAM, OLFML2B,
OSBPL7, OSMR, OTULINL, P3H1, P3H3, P4HA3, PABPC4L, PAG1, PAQR8, PCBP4, PCDHB15, PCDHB4, PCDHB5, PCLO, PDCD1LG2, PDGFRL, PDLIM3, PDLIM7, PGF, PGM2L1, PGPEP1, PHF21A, PIAS3, PID1, PIK3C2B,
PITX2, PKDCC, PKIA, PKP2, PLA2G4A, PLAUR, PLD1, PLEK2, PLEKHA5, PLEKHG1, PLEKHG3, PLEKHH1, PLEKHH2, PLTP, PLXDC2, PLXNA3, POLB, POLM, POLR3E, POU5F2, PPM1K, PPP2R5B, PRAG1, PRCC, PRDM1,
PRPF40B, PRSS12, PTEN, PTGER3, PTGS1, PTK2B, PTK6, PTN, PTPN13, PTPRB, PTPRF, PTPRH, PTPRK, PTPRU, PTX3, PVR, PXDN, RAP1GDS1, RASL10B, RASSF5, RASSF9, RBMS3, RBPMS2, RELL1, RELT,
REPIN1, RETREG3, RFX2, RGS2, RHOC, RHOU, RHPN1, RIMS1, RIN3, RNF146, RNF150, RNF182, RNF217, RNF24, RNF39, RNPEP, ROBO2, RORB, RUNDC3B, RXFP1, S100A11, S100A4, S1PR5, SACK1B, SAMD4A,
SCIN, SCOC, SDC1, SDCCAG8, SEL1L3, SELENBP1, SEMA3A, SEMA3F, SEMA4B, SEMA4C, SERINC2, SERPINB5, SERPINE1, SERTM2, SGK1, SH2D2A, SH3BGRL3, SH3BP2, SH3TC1, SHC1, SHROOM2, SIPA1, SIPA1L2, SLC10A4, SLC1A1,
SLC22A3, SLC22A4, SLC25A24, SLC29A1, SLC39A6, SLC39A8, SLC44A2, SLC45A3, SLC4A2, SLC4A4, SLC7A2, SLC9A5, SLCO4A1, SLCO5A1, SLITRK5, SMARCA1, SMARCA2, SMIM14, SNAI3, SNCA, SNCG, SNX21, SOAT1, SOX13, SPHK1,
SPINK13, SPINK5, SPINK6, SPIRE2, SPOCD1, SPOCK1, SPOCK3, SPTBN5, SQOR, SRD5A3, SRGAP2, SS18, SSC5D, SSTR1, SSX1, SSX2, SSX2B, SSX3, SSX4, SSX4B, SSX5, SSX6P, SSX7, SSX8P, SSX9P,
ST7L, STAC2, STC1, STEAP1, STEAP1B, SULF2, SULT1E1, SYCP2, SYT17, SYT7, TBC1D1, TBC1D16, TBKBP1, TBXAS1, TCF7L2, TCP11L1, TECPR2, TENT5C, TESMIN, TFEB, TFR2, TGFA, TGFB1I1, TGFBRAP1, TGM2,
THAP11, THRA, THRB, THSD7A, TLE2, TLL1, TMCC3, TMEM120B, TMEM121, TMEM150C, TMEM151A, TMEM165, TMEM204, TMEM47, TMEM63A, TMEM71, TMPRSS3, TMTC1, TMTC2, TMUB2, TNC, TNFAIP1, TNIK, TNN, TNS2,
TPBG, TPD52L1, TPST1, TRANK1, TRHDE, TRIM10, TRIM15, TRIM46, TRIM62, TRMT9B, TSHZ2, TTC16, TTC39C, TXNIP, TYW3, UCHL1, UGT8, UNC13D, UNC5D, USP20, USP53, VAV3, VDR, VSIG10, WDR19,
WDR72, WFDC1, WWOX, ZBTB7B, ZC4H2, ZDHHC13, ZDHHC14, ZDHHC22, ZEB1, ZFP41, ZFP69, ZIC1, ZNF324, ZNF324B, ZNF385A, ZNF467, ZNF521, ZNF878, ZSWIM5, ZYX

Study: PMC4236147
